Acyltransferase
Homo sapiens, Enrichr library Pfam InterPro Domains

Set type: genes whose proteins contain a domain or belong to a family
Resource: ftp://ftp.ebi.ac.uk/pub/databases/interpro/

Genes (17):
- LOC150763
- AGPAT5 (1-acylglycerol-3-phosphate O-acyltransferase 5)
- GPAT3 (glycerol-3-phosphate acyltransferase 3)
- AGPAT3 (1-acylglycerol-3-phosphate O-acyltransferase 3)
- AGPAT4 (1-acylglycerol-3-phosphate O-acyltransferase 4)
- IPR002123
- AGPAT1 (1-acylglycerol-3-phosphate O-acyltransferase 1)
- AGPAT2 (1-acylglycerol-3-phosphate O-acyltransferase 2)
- LPCAT1 (lysophosphatidylcholine acyltransferase 1)
- TAFAZZIN (tafazzin, phospholipid-lysophospholipid transacylase)
- LPCAT2 (lysophosphatidylcholine acyltransferase 2)
- LCLAT1 (lysocardiolipin acyltransferase 1)
- GPAM (glycerol-3-phosphate acyltransferase, mitochondrial)
- TMEM68 (transmembrane protein 68)
- LPCAT4 (lysophosphatidylcholine acyltransferase 4)
- GPAT4 (glycerol-3-phosphate acyltransferase 4)
- GNPAT (glyceronephosphate O-acyltransferase)
